# late recombination nodule

Organism: Homo sapiens
Source: Gene Ontology annotations
Aspect: cellular component
Evidence codes: IEA electronic annotation

An electron dense structure that is associated with meiotic chromosomes in pachytene during meiosis I.

Genes annotated directly (1):
- MLH1 (mutL homolog 1): located in, IEA

Identifier: GO:0005715
Parent terms: is a recombination nodule
